Organism: Rattus norvegicus
Source: Gene Ontology annotations
Aspect: biological process
Evidence codes: IBA biological aspect of ancestor; IEA electronic annotation; ISO sequence orthology

Genes annotated directly (3):
- Pafah1b1 (platelet-activating factor acetylhydrolase 1b, regulatory subunit 1): involved in, IEA; ISO
- Kcnq1 (potassium voltage-gated channel subfamily Q member 1): involved in, ISO
- Slc4a7 (solute carrier family 4 member 7): acts upstream of or within, ISO | involved in, IBA

Genes annotated directly: acts upstream of or within, ISO (5):
- Clrn1 (clarin 1)
- Elmod3 (ELMO domain containing 3)
- Fgfr1 (Fibroblast growth factor receptor 1)
- Pdzd7 (PDZ domain containing 7)
- Tmc1 (transmembrane channel-like 1)

Further genes annotated to more specific terms (27):
Grxcr2 Lhfpl5 Pcdh15 Rac1 Tprn Cdh23 Triobp Clic5 Strc Tecta Grxcr1 Rest Myo3b Nherf1 Atp2b2 Scrib Pls1 Sod1 Mir96 Slitrk6 Ankrd24 Ripor2 Myo7a Whrn Myo3a
Clrn2 Wdpcp

GO term: auditory receptor cell development
The process whose specific outcome is the progression of an auditory receptor cell over time, from its formation to the mature structure. Cell development does not include the steps involved in committing a cell to a specific fate.
Identifier: GO:0060117
Synonyms: auditory hair cell development
Parent terms: is a inner ear receptor cell development; part of inner ear auditory receptor cell differentiation
Child terms with annotated genes: auditory receptor cell morphogenesis (29)
